Organism: Rattus norvegicus
Source: Reactome, Enrichment Map gene sets
Note: members projected from human orthologs

Genes (10):
- Grb10 (growth factor receptor bound protein 10)
- Grb2 (growth factor receptor bound protein 2)
- Ins1 (insulin 1)
- Insr (insulin receptor)
- Irs1 (insulin receptor substrate 1)
- Irs2 (insulin receptor substrate 2)
- Mapk1 (mitogen activated protein kinase 1)
- Mapk3 (mitogen activated protein kinase 3)
- Shc1 (SHC adaptor protein 1)
- Sos1 (SOS Ras/Rac guanine nucleotide exchange factor 1)

Pathway: Signal attenuation
Identifier: 10184169
